LEVALLORPHAN
Homo sapiens, Probes & Drugs

Targets (6):
- OPRD1 (opioid receptor delta 1): biochemical pActivity 7.12
- OPRK1 (opioid receptor kappa 1): biochemical pActivity 6.71
- OPRL1 (opioid related nociceptin receptor 1): biochemical pActivity 6.58
- OPRM1 (opioid receptor mu 1): biochemical pActivity 9.02
- SIGMAR1 (sigma receptor chaperone 1): biochemical pActivity 6.39
- SLC6A4 (solute carrier family 6 member 4): biochemical pActivity 5.1
